cornea (part 3 of 3)
Sus scrofa, TISSUES (Jensen lab), experiments channel; confidence from 1 to 5

The transparent part of the coat of the eyeball that covers the iris and pupil and admits light to the interior.

Identifier: BTO:0000286
Parent terms: part of eye
Aspect: BrendaTissueOBO

Genes annotated directly: confidence 1, Array, continued:
ZNF385A, TUB, C1QL4, GLS, CCDC50, RAB11FIP2, RERE, CKB, TINAGL1, NEDD9, LOC100513889, MDGA2, CSTF3, BOK, GLCCI1, DXO, CREBBP, RBP3, HPGD, ANKRD44, LOC100524855, STAM2, CCHCR1, RIPK4, TRIM62,
GOSR2, CNMD, ORAI1, XPO7, RAB25, SSBP4, KCNJ8, GNB2, SRPK1, PGAP3, BOD1L1, CIAO2B, STK24, NUDT7, SLC35B3, FICD, SLC41A1, TMEM43, TMEM170A, MED12L, TTL, ANKRD12, ZMPSTE24, SCAF4, CDH2,
RASGRF1, SYTL1, ADCY2, CYP21A1, TBC1D13, PPFIBP2, HS2ST1, ZNF318, TAF2, CCNC, ZNF362, FRRS1, FGD4, CNOT3, DGCR8, TTC1, SPI1, SMYD2, NT5C2, ZDHHC16, TP53BP1, LEMD3, ENPP4, TMEM128, TMCC3,
DPEP1, S100A2, TLE4, PLA2G3, NCOR2, UBP1, BRD7, VAC14, RBM15, GARS1, A0A5G2R0P8_PIG, ADAMTS13, AIF1, PLK4, HERC2, POGZ, MOSPD3, K7GNK3_PIG, SALL2, IARS1, PPP4R2, NELFB, MRPL48, SGSM2, BICC1,
VGLL3, PTPN12, PPM1G, SYNPO2, TLK1, ENO3, SHC1, GLB1L, APOA4, SLC35A2, JMY, VIT, NCBP3, PPP1R12B, PRKAA2, IKBKE, MIR149, GOLM1, PSPC1, IL1A, PDGFC, MFGE8, STK16, SUPT3H, RPA1,
TERF2IP, LDLRAD3, MTOR, LOC100513671, ATP6V1H, DLK2, NABP1, TTPAL, RNF115, PPARA, SMU1, PLBD2, HDAC5, PYGB, GARRE1, NPPC, COMT, GDF9, PXDC1, MIR107, MORN2, F1S4M2_PIG, BCAP31, FAM120A, TIMM50,
PHACTR2, DOCK1, ORC4, ISLR, SEPTIN7, ZCCHC2, H2AC20, ASTN2, COL5A2, C12orf56, FAM117A, SLC13A4, PDZRN4, SCAMP5, PIR, LEO1, CCDC90B, NDFIP1, WWTR1, PSME4, LRRC8B, IBTK, SHTN1, LNX2, TM2D2,
KITLG, TMEM231, KLF6, ITGA3, ADGRA2, CTDSP2, LZTFL1, PDPK1, SPINT1, FGD6, CCT3, TRAK2, MECOM, TMEM154, TBC1D2, CAPN15, ADAM12, APEH, RTN4R, KANK1, CNOT2, INVS, NME4, NR1I2, CPT1B,
MED17, SSH1, LOC100524999, SLC44A1, CDYL, EEF2, CABCOCO1, NBL1, WDTC1, CCDC47, ZMYM4, LTN1, VPS26A, ENTPD4, THOC1, MOK, PLXNA4, FZD4, HNRNPH3, FAR1, AP5Z1, ROBO1, SMARCC1, DRG1, PGM1,
LRP11, PPM1F, FBXO28, PRPF39, CLPB, TRAF4, KDM5C, CARF, TMEM117, RAB36, IRS1, BASP1, UPRT, SHB, SRSF4, MGRN1, LOC106504189, PCGF2, CREM, GLO1, PTAR1, PPIL4, ABCC5, ECHDC1, VPS52,
KANSL2, AGO2, RHOQ, RTN4RL1, ARHGEF16, USF2, SLC30A6, SNX29, ATG3, PHLDA1, ECHDC2, PRMT1, BICD2, RAB40B, NAPA, MCCC2, GTF2I, H2AW, PSMC5, MTSS2, LOC100511937, AP3S2, A0A287ATV8_PIG, NES, SLC25A24,
ADCK5, CSDC2, MYO9A, DCAF12, ADGRG1, SOCS5, TPR, PPP6R1, PLEKHM1, DNAJB2, CNIH1, SIKE1, CAMSAP2, NFKB1, GTPBP2, GLT8D2, HNRNPDL, ETFA, TCEANC, SGSH, COQ9, HSPH1, SLC9A1, DACT2, POT1,
IRAK1, GSTK1, CHCHD10, TWF1, NACC1, LIMS1, PI4K2A, MIR503, C1orf198, INSIG1, ZFAND5, FADS6, KDM8, DPM1, CSRNP3, TMEM79, IVNS1ABP, DELE1, CCL5, PIM1, MED14, RAB11FIP1, INPP4B, ANKRD11, CACNG4,
NAV3, RALA, COMMD1, TMEM248, SDR42E1, GALNT7, VPS35L, KLF13, PSME2, GTPBP4, SRP72, SIRT5, RCAN2, PPARD, PRXL2C, MMS19, BCL2L1, LOC100738056, TRIT1, SLC9A9, GHR, PPM1L, AGPAT2, P3H1, VPS39,
PARD3B, CALD1, NKTR, CD99L2, MRPS18A, RAB23, NR4A3, RPL3, DPF2, BCL11B, LMF1, S100A14, PABPC4, CPLX1, SCN9A, FIP1L1, TIA1, LOC100736566, SRGN, PDGFD, VSTM4, MYO5B, FUNDC1, PRMT5, RBM18,
GGT5, SLC38A12, CASK, MMP15, RDH11, VAX1, NCOA5, ERI3, SUDS3, SACK1B, TMPRSS4, LDAH, SLC30A5, PHF12, RFX1, MLH1, EP400, ODF2, DNTTIP2, UIMC1, PLEC, NAA50, ERG, RETREG2, ARL2BP,
RPLP1, TRPC4AP, ARHGAP23, FLNB, ARL2, FOXQ1, LPP, SLC44A4, ERP29, COL12A1, MTHFR, ETS2, PPHLN1, ACTC1, DUOXA1, NOTCH4, ILDR2, FBXO40, ADAM22, NRM, PLA2G2C, MIMS2, RASSF8, CHORDC1, TRAF5,
HIP1R, ACKR3, NASP, LOC100513346, HLA-DRA, SH2B3, SMNDC1, MTUS1, DDHD2, TMEM106B, MOSPD1, FHOD3, F1SCQ0_PIG, CCDC14, ACY1, PUM1, LOC100156664, HSPE1, RFC5, KIAA0930, MRPL43, SELENON, FUNDC2, SDE2, SERINC3,
SLC10A7, TMEM222, BACE1, GPRASP3, LUC7L, MED23, SSR4, EAPP, COL8A2, GLIS3, BIN1, FBXO30, GSK3A, IAH1, ACADVL, HRH4, DSG2, CDH6, DLD, JUNB, MDN1, DPP6, RETREG3, NCKAP5, BYSL,
RSPRY1, ZCCHC7, MFN2, USF3, NONO, ENTPD1, CD4, POLR2C, PIK3R5, DPP8, TAX1BP3, CRACD, SNRNP40, MYO1B, MIR1343, SOD3, USO1, LMO4-2, PLD1, ZNF516, FAH, DGKH, SLC38A11, GOLM2, SOX11,
NUDCD1, PLEKHA6, KLHL42, SNF8, ASCC1, GPANK1, UHRF2, SVIL, MRPL47, ZNF436, SPOPL, CAMKK2, STXBP5, SOSTDC1, DDX42, LRRC20, ZNF75D, CRYZ, PSMD10, ITPR3, PLEKHA3, TPM2, JPT2, NTAQ1, CAND1,
EIF2S1, IDH3G, DNAJC7, TMX1, ARID4B, PDE1C, ABCB8, PRKCH, PPP1R9A, HLTF, MRPS26, ACTR3B, ACSS3, ALKBH5, TM4SF1, ANAPC16, INPP5F, REEP1, TRIP11, IVL, EEFSEC, MAST4, IDH3B, TOMM20, NAMPT,
CNNM3, B4GALT5, AAK1, XYLT1, DIP2B, IFIT2, CLDN23, CARM1, TNRC6B, SAMD4B, MGST3, THOC2, GCN1, DCAF1, TMTC1, CDC42EP3, FAM114A1, TNFAIP3, XPOT, DIP2C, PTTG1IP, TM4SF20, GPCPD1, ABCG1, C5H22orf23,
DCTPP1, LOC100624086, SBNO1, COPS2, KMT2C, SMARCAD1, SLC39A7, NFKBIL1, GRAMD1B, GPRIN1, EXOSC10, RPS6KB1, TRPM6, TAFA3, PDXK, FAM120B, ERH, ENOPH1, MLF2, TTC39A, F8, POPDC1, EBF1, PRSS23, CEP295,
QPRT, CAMK2D, ACOT7, EXOSC8, PA2G4, RETREG1, TTYH3, ALS2, ZNRF2, WASF2, ADAMTS10, ARSL, TRIB1, TMEM160, LRTM2, VEGFA, FCGR2B, IL17B, RSRC2, TOP2B, SCNN1A, SLA-DRB1, ATN1, HEY2, TSKU,
EFCAB14, PSEN1, ENAH, CC2D1B, DYNC1LI2, CGNL1, ACTN1, SETD5, IFRD1, SRPRB, PARP2, AHCYL1, PM20D2, CLN8, C11orf52, SNAPC3, IL17RD, ABCG2A, KPTN, RAB2A, IL17F, RLBP1, CLCA2, ZC3H15, RNF181,
NPRL3, SZT2, SNX1, ST7, CHD2, ACADM, LOC100624152, ALDH18A1, NHERF1, TBC1D5, A0A286ZS34_PIG, RPS6KA5, TTC9, SSBP1, P3H2, RTCB, EMC8, MBNL3, CACNA1D, PKP4, TMEM181, EEF2K, BAIAP2L1, RARA, DUSP18,
TIMCC, STX6, SLC16A12, PSMD12, NFYB, PAN3, AARS1, TASOR, ORMDL1, CUTA, SRPK2, LZTS1, LIN7C, ZNF70, FZD5, MCAT, ZMYND8, GK5, MEGF11, SLC49A4, NEK9, EIF3I, SNX13, PRUNE1, RANBP10,
MYADM, GNL2, ATP6V1C2, RRM2B, RGL1, WDR4, PCF11, LRRC8A, SPAST, ALDH4A1, RIF1, C1orf112, CLASP2, FLRT2, CDK2AP1, H2AZ1, ASF1A, COX17, PALS1, MYH14, MOXD1, GLCE, HMGXB4, RALGPS1, SLC12A6,
ATP10D, RHEB, SLC61A1, CDH7, ALG3, PTOV1, IRF2, MIF4GD, A0A5G2QDW9_PIG, MAGT1, SNX9, UROS, XBP1, SKA2, CCDC80, HIF1AN, SEC14L1, AIFM2, FBXL3, CARHSP1, TRAM2, EMC3, RNASET2, RFX3, CYLD,
TAF1, BMPR1A, SLC9A8, CLN6, NR4A1, ASS1, PFAS, ZMYM5, RAN, HBB, NTAN1, ZDHHC7, TWSG1, SHISA9, SIGIRR, REST, CHST11, SLC35F5, LRRK1, TMOD3, HPS3, CYP2U1, LONP2, KAT7, LRIG3,
RRP1B, FHIP2A, IGF2R, FBRSL1, CTRC, SCCPDH, SCYL2, H2AC21, NIBAN2, GALNT18, GGCX, LTBR, KCTD5, ECI2, GNPTAB, BRI3BP, PLCL1, CIART, VMP1, POPDC2, SLC38A5, CILK1, KLHL28, POFUT2, ALDH9A1,
FKBP14, TATDN2, RAB30, RICTOR, VCAN, LSMEM2, SCIN, NDUFB1, RPP25L, KLHDC10, HYI, MECP2, ORMDL2, PSMC1, SLC29A3, ZBTB10, LOC100738642, CCNB1, WT1, VAPA, CYB5R1, PHF19, ZMIZ1, INPP5B, WWP2,
ETFB, CDK5RAP3, ZYG11B, ZNF134, TSHZ1, BTD, RBM47, SORL1, TRAPPC9, SYBU, HDAC4, GOPC, BTG1, LOC100154179, TMEM259, TTLL10, MREG, TCF25, JTB, NAGK, ELL2, LOC100624149, TIMP1, HMGCLL1, TMEM255A,
RAC2, LRCH1, F1RN91_PIG, SLC25A44, SETX, MPDU1, ZBTB47, TTLL12, SLC6A6, PHGDH, ACBD3, RAPH1, ZC3H13, WDR25, PGM2L1, COL2A1, LOC102162486, GDF11, SMCP, SFT2D1, PLXNB3, NNAT, C1QB, NOP53, GFUS,
XPO6, TMEM115, PTBP2, PRKCE, METTL21A, PIGO, CHMP2B, RANBP9, RPL7, RNF139, NCBP1, PPCS, RNF44, C1orf53, STXBP1, ZNF346, AKT3, RBM5, ACOX3, RBM7, SEC11C, LOC100154128, NUDT21, KATNAL1, EID1,
TAB3, DZANK1, CSNK2A2, FAT3, MICAL3, GCLM, COG4, RFC3, IKZF5, NRP1, PDLIM3, EIF3A, NEGR1, PEX6, DGKA, GRIN2C, TXN2, DNAJB12, MIR182, SC5D, ABHD17C, DCUN1D3, TYMS, EPHX2, HERC4,
MAK, HADH, SCRN1, PPIL3, AMZ2, MAGEB18, EMP3, ERGIC3, TOR1AIP1, ANK3, IFT52, COX10, SPART, DNAJC13, RPAP2, SH3BGRL2, ACP1, DENND2C, SLC25A17, NHSL1, ITSN2, ZNF703, ZNF618, HSPB8, CSTF1,
VPS41, NOL12, AP2B1, CREB5, GULO, RBKS, UFC1, MSRB3, ERC1, NR2F1, ANKRD40, KRAS, ITGB1, TMUB1, CLPTM1, UAP1, DCAKD, TLCD3A, RNFT2, MRPL52, VASH1, RAB3GAP2, RBM24, EXOSC6, PRR30,
LMO3, HMGN3, CLPX, BTBD19, FBXO9, BFAR, SLA-11, ICE1, PDGFRL, CBR4, A0A5G2RHI4_PIG, CCT4, DOP1A, OTUD4, FGFBP1, BLZF1, TMEM184C, LOC100517649, REEP6, NAA30, RNASEH2B, OSTF1, CRAMP1, ZBTB22, RAB29,
SFXN4, EMC4, NR2C2, ACAA2, TAOK2, PDK1, TMEM184A, ADO, CHL1, VDAC1, GLYR1, GIT2, TFAP2A, CELSR1, ABCG5, REPIN1, SEM1, APCDD1L, SLC8B1, SCARB1, CNKSR3, CADM3, TRMT10A, RIC1, DSTYK,
NECTIN2, TERF2, MED6, RHOT1, MAP7D1, ZNF609, ADGRL2, TOM1L1, PDIA6, ZXDC, SLC40A1, GAREM1, SFXN3, RNF145, MCUB, SAMD5, PUF60, PCSK1N, MYO10, BRIX1, TPPP, ATP1B2, TSPAN7, RIT1, INTS7,
LCAT, PDE5A, TMCC1, PIP5K1A, CLNS1A, TRUB1, OLFM1, AMFR, F1RW79_PIG, PRKD3, RPL35, RAPGEF1, TSPO, ANKRD27, CCN2, AGPAT4, PRR15, MAP3K1, NRF1, SLCO2B1, PLPP4, AEBP2, PAN2, DISP1, MYSM1,
GPAA1, UCHL3, ID4, VSNL1, BTAF1, RMI2, RASGRP1, NCKAP5L, MIR338, SCMH1, RALBP1, TGFBR3, PCSK6, MOSPD2, ADAMTSL4, PLOD2, CDC5L, SPAG9, APOE, MBTPS1, BRCA1, SNX19, SPRYD7, EIF1AD, DNAJB11,
PLOD1, CCDC88C, MCM3AP, PRKAB2, NELFE, ATP6V1B2, PIK3AP1, DDX54, COL8A1, DUSP16, HPSE, NUP62, MMUT, IFT122, SLC16A1, ACSS1, RAPGEFL1, ST14, P4HA2, SRSF10, MEMO1, HVCN1, STON2, NCBP2, ATF3,
BICRAL, ATP5F1E, ATXN1L, OXCT1, KIFAP3, SLC9A6, NXF1, TWF2, INPPL1, IRF3, TEAD3, SENP3, DHRS7, MGMT, UACA, SUPT6H, RAB38, ANGPTL7, CNOT11, PCDH15, SPNS2, CLCF1, ADAMTS15, HP, UNC5B,
SSX2IP, K7GKB8_PIG, MIR370, DDIT3, MGAT5, ARHGEF2, CDK4, NIPSNAP1, LOC100522569, RBMS1, GPR87, RBBP6, SCFD1, SPHK1, HS6ST2, ACAD11, HEXIM2, RIC8B, ADHFE1, SLC45A4, EFS, C12orf4, ATP8B2, SS18L2, TARDBP,
CAPN5, SLC2A10, RADIL, OSGIN2, NAB2, ARFGEF2, TLN1, RAB27B, ACOX2, GAB2, GPT2, COL4A6, FANK1, SLC25A11, UBR2, GULP1, BPNT1, SCLY, HK1, FUT8, MADCAM1, ARMC1, GTF2IRD1, CYFIP2, SOX13,
FGF12, APOA1, EIF2B5, CRYBB2, ADGB, TUFT1, SORBS1, ENTREP3, FOXP2, PAPPA2, VCAM1, AGPS, TTBK1, CTNND2, RAD54B, MCMBP, SLC24A5, NRARP, TTC39B, MIR184, CAMK2G, SLC29A4, NDUFA9, NSUN7, ALKBH6,
EML2, HEATR5B, AMOT, F1SDC8_PIG, TNPO3, CD58, STX17, ADK, IVD, UBE4B, UST, UBA6, RAB3D, STEAP4, QTMAN, PIGP, DAB1, SRD5A1, SLC25A43, RNF114, GTF3C5, ARHGDIB, MAPK8, CASP9, GALT,
PCM1, MED12, WNT4, SLC39A14, CALCOCO2, TMEM70, ASPDH, DEPDC5, ROCK2, LOC100622590, ZC3H14, MTMR10, ERLEC1, AK5, MBTD1, RTF2, RNF111, SAV1, KCMF1, INTS6, TMED3, CWF19L2, ATP6V1G2, ANXA5, AMD1,
RUNX3, PIK3C2G, SUFU, RANBP1, PRKG1, POP7, CMTR2, BEX1, ERO1A, ANAPC11, ENTPD7, MIA3, FCF1, SKIL, BAIAP2L2, MED15, SHQ1, A2ML1, ARAF, CLK1, RNF150, RXRB, ANKRD50, GEMIN5, PHACTR3,
CDK5RAP2, NR2F2, FBXL4, F10, FAIM2, LTA4H, KIF1A, PXDN, SLMAP, SUCO, ADAR, DEK, USP2, CRAT, SEC22A, KTI12, CASC3, HERC1, PCNX4, PTPRU, UMPS, FAM149A, PSMB3, EGFL8, BABAM2,
PRR14L, CYC1, NUP214, AGPAT5, GMPPA, ADAMTS6, MSH4, PHRF1, SUPT7L, ATP5PO, SLC26A7, LDB1, ANKRD16, NRCAM, MFAP3, EN2, TBC1D19, CDC34, ENDOD1, SRSF5, ITGA10, MAGI1, FAR2, ARHGAP6, STUB1,
CLDN7, CRLF1, HS1BP3, FUCA1, SOX9, BMP6, HNRNPD, CDC42SE1, SEMA6D, SNX27, DPYD, ARID1B, SEC22C, GGT7, NKRF, SMC3, POLR2B, PLPP2, KLHL24, RRAGC, SRBD1, CCAR1, PFKFB3, LRRC58, EPC2,
SND1, ICE2, ZNF706, IDH3A, MTF1, LRRC41, METAP2, ERCC6L2, FBXO3, FAM13C, STAU1, EDRF1, OXR1, ZNF24, PEX1, CRHR1, CPSF6, ATP2B3, DENND1A, TRMT2A, HDAC2, MAP1LC3B, RBL2, DFFA, LGI1,
THEM5, EHD4, NOVA2, ANAPC1, USP54, ABCF3, NFS1, KLF7, LOC100737265, ESRRG, UBXN4, DUSP12, TFRC, AAMP, ANKH, UBE2N, NBN, SCRN3, TADA2A, ZNF18, DNAJC10, ORAI3, CRYZL1, NOL3, WWP1,
EXOC7, WNT3, UVRAG, ARHGAP12, PLEKHA8, TUBGCP2, SLC25A36, MRPL45, VPS36, TSPAN9, HCN3, MIEF1, SCD, TMEM33, CEP85, ARAP2, IYD, CCDC39, WARS1, CES3, MKNK1, PECR, GALNS, ATP8B1, DNAJB9,
PPP2R1B, ZNF565, TCF4, MAP2K4, ZNF521, NEK4, CHSY1, RIPK2, GNPTG, R3HDM1, BSCL2, THBS2, GNAI3, SEMA3F, PCYT1A, PCED1A, TMEM191C, NR2C1, TRAPPC2L, CDS1, DMRTA2, HAUS6, RALB, OCRL, VPS53,
DCTN2, PRUNE2, TXNRD1, ZDHHC9, CPNE1, CNOT7, F1STV2_PIG, AP5S1, RNASEK, FYRD1, SLC25A38, CD68, ANKRD10, C3, SPAG1, NAA15, STAT5A, SMG5, TCP1, BLTP3A, EIF1AY, TRANK1, GBA1, MBP, RBM10,
CALU, PPP1R15A, EIF2B1, FXN, GBF1, DNAJC3, COQ10B, DBT, WASHC1, SRSF11, EXO5, FPGS, P3H3, FZD7, LOC102159861, ELF2, GTF3C4, CDHR1, IQCE, ZNF239, CXCL16, PLCG1, GNA12, AZIN2, AGER,
HPS1, GNL3L, GDPD5, SP3, PUM3, NRSN2, CDK18, CNOT9, SLC38A6, CP, PARN, SCAND1, VPS37A, DRAM2, DERL1, CAPG, DPH5, WSCD1, NSDHL, HMGB1, CDKN2C, WDR47, SLC35B1, PBXIP1, CACNG8,
MARVELD3, ZNF462, GLIPR2, MRPL14, SLC4A7, COQ6, RAB8B, AUTS2, GK, COBLL1, PRPF6, JADE2, HSD17B12, ABI1, SLC52A2, ANGEL1, RABIF, CENPI, ZBTB16, M6PR, STARD7, NDST2, CHGA, LTA, GPBP1,
PER1, HIPK4, ME1, DHDDS, LIMD1, SEC24C, ZNF606, GIGYF1, RPA3, DPP9, EIF2AK2, LOC100624329, MTARC2, HECTD3, LIPA, ASB3, CDKN2AIP, ABR, NAPG, FRMD4A, MGA, SRGAP2, LRATD2, GALR3, ATP6AP2,
SYT9, ACAT2, CDK12, CORO2B, SPRY1, EFNA1, IFT22, SSPN, SCFD2, WHR1, SRRT, NMNAT2, TRIM26, AURKA, NFYC, BRPF1, ESYT1, TCF7L2, LOC100515534, RYR2, MYBL1, SMARCA1, NIPAL4, PREPL, TRERF1,
MTCP1, CNOT6L, ANKRD28, NR4A2, CIB1, COG8, ULK1, CBX5, BMP4, GSS, NPTX1, KMT5A, CD2AP, CNDP2, ZNF862, MIR23A, RPL13A, CD79A, BCOR, MGP, TAF5L, LOC100153205, B4GALT3, CUEDC2, PLA2G4E,
LSM2, ADGRE5, SLC35F3, SBDS, LRRC27, ATP8A1, MRRF, MIR212, NUP205, ARPC1A, PLOD3, LRRC39, TEX2, PRP4K, SLC22A23, PTPN11, ZDHHC17, SLC25A35, ATRNL1, BCAT2, TIAL1, SPG11, GRAMD4, PEDS1, RILPL1,
MRAS, GIT1, BCL9L, PABIR2, DENND10, MYLIP, DCTN5, SOS1, SFT2D2, SGPP2, STARD3, FAM169A, CASD1, TMEM245, CDK10, SEMA3D, MXD1, NAAA, PLD2, FUCA2, SCRN2, TNRC6C, TMEM127, RNF146, SS18,
TRPS1, ACIN1, CDH11, LZIC, PAX2, TMEM209, GREM1, KANSL3, UNC119, NUP155, BBLN, VANGL1, CAPRIN2, PAPPA, MFAP2, RPP30, ZNF385D, BOLA1, PTPN21, CHMP5, ACBD5, ACOT13, LTBP2, CZIB, COL17A1,
NMD3, RGL2, TBL2, SGCE, BCAS1, ELF1, TMEM37, SLIT3, CSK, SMO, BACC1, SUPT5H, ANXA6, PCGF5, SNTB1, PLK2, NT5DC1, CEBPA, TMEM65, CA11, RASA2, SARM1, SLC2A4, EYA3, CBL,
STXBP3, CD44, LAMA2-2, SEC62, ADAMTS5, SLC13A3, ITPK1, PCIF1, MEX3A, CMTM6, NARS1, ZNF445, C6H19orf33, MTHFSD, DST, LYPLA1, ATP1A3, SYNCRIP, TTLL3, MICAL2, ECHS1, CHCHD2, CYP51A1, PCCA, CRYGN,
NT5C, HP1BP3, GTF2B, TRAPPC2B, SLC2A11, USP25, ACOT9, PLAGL1, PDZRN3, SH3GL2, MARCHF5, MRTFA, ZNF423, HDAC9, HHAT, MBD5, SLC33A2, SRD5A2, C16orf58, SREK1IP1, ILK, DONSON, FCN1, ACVR2B, CLIP4,
SLC25A28, CAMSAP1, UQCRC1, CCNT1, C1orf210, RER1, MIR185, RHOJ, PHLDA2, SELENOM, PMPCB, STK36, KLHDC3, PFKFB2, POLR3D, CDC25B, TMEM167B, LRP10, LIN52, GDAP1L1, BRD3, MFNG, ANKRD6, ADAM9, PGS1,
NCL, RAB18, MRPS22, AUH, ANXA9, MIR874, DESI2, TRIM9, HDHD2, NCSTN, PRMT2, INO80, MATN2, FAM89A, SEMA3B, SAP30L, DOC2A, SIN3A, CREB1, ELP1, PCBP4, MORC2, RNGTT, DENND11, I3LLG5_PIG,
ssc-miR-139-5p, PTPN1, UBLCP1, DPY19L3, PAPSS2, PDIA5, NSFL1C, ITGAV, FRMD4B, POFUT4, KIAA2013, CAPZA2, TFEB, AHCTF1, MSL3, DACH1, ZSWIM6, ASPNAT, ELOVL2, CIAO1, OSTM1, TOX3, PDIA4, ZFYVE1, MYO1E,
GSTCD, UPF3B, ALG2, LAMTOR3, LRRC47, CPLANE1, COPS3, FAM3C, OGFOD1, TP63, LOC102167001, RNF217, CHCHD3, ATAD2B, DLAT, AKR7A2, SERPINH1, SLC26A4, CHD8, S100A10, MIR342, CCPG1, WDR35, HDAC6, CIDEB,
ANXA7, NEDD8, SIDT2, MARCHF6, KCNQ4, STRADB, RCN2, MPC2, SLC25A29, TRIM44, ASB13, BECN1, VSIG10, SLIT2, ZCCHC17, MXI1, DOCK9, WDR7, PTPN4, CLDN5, SMPD1, ATXN7, MLLT3, OGFOD2, DPP4,
PLD5, ESCO1, UBE2Q1, TTC39C, MADD, SUOX, GHSR, PPM1B, ADCY9, GSG1L, PPIL1, TMEFF2, PIP4P1, MCEE, MIR574, PRKAA1, MAGI3

Genes annotated directly: confidence 2, Array (1017):
EPB41L4B, CCNT2, CTSC, LOC100624650, RNF10, ATP5F1A, SRPX, TRIM8, APOD, CFB, TRPM3, EIF3K, RDX, IL13RA1, MDH1, PARM1, NQO1, TNKS2, RPL14, CTSV, SREBF2, WAC, LOC100624648, SLC35F1, PRDX1,
PLPP1, ATP6V0D1, MAOA, WNT2B, ssc-miR-181d-5p, CUL1, RACK1, TPCN1, AMOTL1, PPP3CB, PCMTD1, DDX6, GLG1, CRYAB, ACTR2, GMFB, DPYSL2, ATP5F1B, LMO7, CHN2, LTBP1, BOC, HTRA1, A0A5G2QKX6_PIG, EEF1B2,
HOOK3, SRRM2, PLTP, TIMP3, LDHB, SLC6A8, BMPR2, ATG4A, YIPF3, ACO2, CDC45, CLTC, OPTC, ATXN1, FGFR1, PSAP, MYL9, ZNF644, CYP3A22, EGLN1, ZMYND11, AEBP1, UBE2K, PGK1, GANAB,
PICALM, PYGL, WLS, TENM3, CLEC18, SDC4, SLC22A17, CALM1, EWSR1, VAPB, LPCAT3, RB1CC1, CLOCK, LOC100737768, NACA, DPY30, MED28, UQCC2, NRAS, TMEM254, CCNI, LAPTM4A, ASH1L, TUBB, SQLE,
DDR2, WDR82, EDNRB, PPP1R3C, SPTLC2, BCL7C, CBFA2T2, IGF1, AGPAT1, THSD4, NCCRP1, PRIMA1, GRIFIN, ATP1A4, ARHGAP32, RORA, TGFBR2, ATF4, RAD23B, RAB10, KIFBP, MPPED2, EXT1, NDUFS4, LENG8,
CADM1, LAPTM4B, MINK1, BZW1, SHOC2, GAB1, MBNL2, AKAP13, TTR, USP9X, MTCH1, APH1A, STRN, ACTR10, TEAD1, RPL4, UBA1, KMT2A, MMP2, MSN, AKR1A1, BACE2, VCP, PPT1, STK35,
DTNA, ESD, TACSTD2, TLR4, TSPAN3, TP53INP2, MEF2D, PDLIM5, PRPF8, TBCD, SAT1, GHITM, MBNL1, UQCRC2, CHMP4A, DCAF7, DBNDD2, ZBTB20, RPL19, PLCB4, SOD1, ADGRG6, LOC100517166, KCNJ13, GNAI2,
TXNDC15, LIMA1, SLK, LGALS8, KARS1, ABHD2, AIMP1, NPTN, UBE2L3, ACTN4, SERINC1, FCGRT, ACTR1A, EIF4G1, ACTG1, ATP1B3, TOMM22, C5orf51, DPP7, PRDM2, SERPINF1, CORO1C, TPI1, FBXL5, SF3B3,
SSR2, PIK3C3, PI4KA, YWHAG, NDRG1, ALG10, DCTN4, MIEN1, MLEC, PRNP, AKTIP, GSTA4, PPP1CC, FXYD3, MSMO1, HMBOX1, ARF1, HNRNPA1, VEZF1, TNKS, HECTD2, IQGAP1, LRRC28, TSC22D1, EIF3L,
CHRDL1, DYNLL1, PEAK1, PLXNA1, SURF4, PCK1, HIP1, ARHGAP5, BRD2, SPATS2L, EIF5, MICU2, ZFAND3, SNU13, EIF4A1, CLEC19A, ZAR1, CLU, CHP1, CERS2, RNPS1, RNF13, PPP2CB, ATRAID, ERCC3,
NID1, ARHGEF12, TMEM47, ARID2, RPSA, PKN2, COPG1, TXN, CCSER2, VDAC2, MAX, EPB41L2, UPK1B, GOSR1, SPARCL1, LY6G5B, SERBP1, KMT2E, YEATS2, LUZP1, REEP3, DENND1B, CXCL12, TMEM141, FOXK2,
NISCH, RAB7A, MACF1, CSDE1, NCOA1, SLC2A12, ALG11, PPP1R12A, PPARGC1A, CNGB1, BHLHE41, CAP1, CCDC186, ARF6, SUCLG1, ROMO1, PNRC2, PUM2, SCARB2, PRKAR2A, ABHD16A, FAM168A, PCP4L1, PCOLCE, UBL5,
MRPL17, IDH2, OXA1L, AP3M1, IGSF3, OGA, QKI, AQP5, MYL12A, CCDC25, EGFR, SPTAN1, HIPK1, NFIB, OGN, PPL, JMJD1C, SLC25A5, PPA1, PFKP, HMGCS1, YWHAZ, KRT73, UBB, CLDN1,
BIRC6, FERMT2, USP22, CST3, IKZF2, SON, PDCD6IP, RPL36AL, DAPL1, PEX19, CD55, PRKAR1A, SOS2, ADH1C, A0A287B6B5_PIG, TM9SF3, BCLAF1, CSNK2A1, B2M, HLF, UBE4A, CTNNB1, TNS3, CAV1, LGMN,
FAM13A, OLA1, LCN2, FRAS1, LYZL6, ECE2, NSD3, FHL1, PPP3CA, ANXA1, KIDINS220, GSK3B, MEGF9, ANTXR1, MITF, FEM1B, ADNP, DSP, EXOC2, PIGB, SERTAD2, RNF4, CNN3, SDC2, RPRD2,
MFRP, EPB41L1, ARFGAP3, GSC2, DYNLL2, ZFP36L2, SLC25A3, RIOK3, DDOST, MCL1, CCN3, CDS2, PCDH7, LOC100515554, PGRMC2, PSENEN, SERPINE2, CYBRD1, WIPF2, ATP11B, FAF1, LGALS3, LARP1, VAT1L, RPS5,
PFN2, MPZL1, FBXO21, CAPN2, MANEA, NTRK2, DDR1, PEBP1, ILRUN, AP1G1, COL5A1, COL1A2, SORBS2, ANKRD17, H1-3, DEGS1, ALDH3A1, CLSTN1, AIDA, RTN3, PRRC2C, NUDT4, STX16-NPEPL1, A0A5G2QBT0_PIG, ARL15,
GNG2, TJP1, FN1, SLC31A1, TMEM9B, RNF11, TMED10, STAU2, CITED2, EXOSC7, LAMTOR5, HMGN4, TLR3, EIF6, SDCBP, LRRC1, ARHGAP35, NCOA2, DAB2, HSD11B1, MAPRE2, TNRC6A, ARPC2, CRYBG1, SIAE,
ALDOC, RPN1, PHF20L1, GTF2A2, EIF1, RND3, HSPD1, FRYL, CD9, TMEM45A, HNRNPUL1, ID2, SLC38A2, EIF4A2, DTNB, QSOX1, KRTCAP2, EFEMP1, SLC4A11, RBMX, I3LBH4_PIG, CREG1, SBSN, R3HDM2, SLA-6,
NF1, CDIPT, ARL6IP5, TPST1, CRKL, TAOK1, TAX1BP1, DYNLRB1, PABPC1, ATP1B1, PRKCA, FLOT1, TRAPPC6B, RALGAPA1, COX7A2L, ATF7IP, NCOA6, SELENOP, LIX1L, FOXO3, PDE4D, ATXN3, PGM5, PRKCI, YAP1,
KIRREL1, RPL10A, RHBDD2, BUB3, CCNG1, CDC42, PCDH9, SERP1, PAK2, ABCB7, SACK1A, FRMD6, SGK1, CSTB, ATP5IF1, PXK, S100A6, VDAC3, SPCS2, STIM1, PTMA, CPEB4, DGCR2, RUBCN, TUT4,
FBLN1, FBXO32, EPAS1, PSAT1, CDH13, PLD3, HNRNPL, ATP2C1, STOX2, FAM171A1, ACOX1, SCAMP3, SPP1, SKP2, HIF1A, TIMP2, ATP6V1A, GDI2, TAGLN2, EI24, MIR328, ZMAT2, TRIOBP, RALGAPB, HACD2,
PSMA4, ATXN2, KLF4, SMAD4, LOC100519675, PSME3, LOC100739719, NBR1, PMEL, PPIA, EMP2, CDH18, ARCN1, ZFYVE21, PSMB6, HNRNPK, RPL12, PLP2, CHPF2, LOC102164863, FOLR2, AKAP11, FBXL20, PCYOX1, H3-3A,
HGSNAT, ETV6, MEAF6, LOC100158121-2, ASCC2, LOC102165761, ACLY, MKLN1, GOLGA7, MYOF, ARVCF, SLC30A9, EIF4EBP2, GRN, JUP, PPP1CB, EPHX1, ITPA, VPS28, ACTR3, SELENOF, HSP90AB1, ANG, TENT5A, RAE1,
IL6ST, SETD7, PGAM1, NOTCH2, ATP1A1, RRAGA, COX6A1, SDHA, NDUFV2, TACC1, COPA, RPL5, DLG1, COL4A4, MAL, LHX2, RPS9, TET2, UTRN, GABARAP, G3BP1, CEBPZ, UBAP2L, ARL6IP1, SCARA3,
CD109, NCK2, PSMB4, A0A287BDP1_PIG, LOC100152536, PROX1, GYG1, GLUL, ZNF664, MET, HSD17B8, YWHAQ, SCD5, FKBP1A, SUMO2, SEL1L, MEF2A, LRPAP1, STAT3, NDUFB8, RAB5A, SEC31A, IGBP1, ERP44, ND4L,
LUM, BNIP3, JOSD1, SGPL1, ATP6V1E1, PPP4R3B, AKR1B1, CUL3, AFF4, USP7, IDE, MTCL2, EIF4E3, PTPRS, NIBAN1, EZR, C1QTNF6, MRTFB, TRAK1, SAP18, PPP1R2, BFSP1, NAV1, POU2F1, LOC100515348,
LOC100621389-5, ERAL1, CBX3, RAB11A, PHYH, OAS2, NMT1, FKBP10, BBX, IDS, EPHA4, DAZAP2, YPEL5, PPIB, MYO1D, RPL6, DNAJA2, PBX1, GALNT10, MEA1, LYPD3, MYH11, IGFBP5, ATP6V0C, C16orf72,
TET1, SEMA5A, OTUD5, TGFB2, ABI3BP, VKORC1, CCDC6, CD164, ITM2C, DLG5, TUSC3, ECM1, TMED2, SMARCA5, A0A5G2QCF0_PIG, ATP5MC2, ANPEP, EIF4G3, DDX3X, RC3H2, GOLPH3L, SRSF1, LOC100127131, KPNB1, NDUFA12,
CTSH, NOP58, HSP90B1, NCKAP1, MEX3C, SRPRA, FYCO1, KCNK1, NDUFV3, GPX4, SRSF3, ATP6V0E1, F11R, CLCN3, OLFML2A, TAB2, ND3, GPM6B, PPT2, AGFG1, SLA-2, AHCYL2, GNA13, NEO1, A0A286ZUD7_PIG,
YBX3, ANXA8, RAB1A, ARL6IP6, CFH, TRIM29, LMAN1, PTPN13, PTPN14, GOT2, HLCS, CTSB, ZFHX3, MED13L, CPSF3, UBA3, RBM39, ATP8, GPR137B, MDH2, ZFP36L1, ZBTB44, NICN1, MAB21L3, MMADHC,
SF3B1, TXNIP, ANKLE2, CPNE3, NFE2L1, ANK2, ATF6B, IGFBP7, WASHC5, TAF9B, NFE2L2, ERGIC2, SF3A1, COPG2, SLC7A2, PPM1A, GLTP, DYRK1A, UBR4, NXN, HDAC1, DCN, CPEB2, ssc-miR-150, EIF5A,
SLC35G1, ZNF652, THRAP3, MORF4L2, MGARP, CDC73, CLINT1, DUSP1, PAPOLA, PKIG, TM9SF2, MRPS21, HACD3, RPL8, CMPK1, MRPS10, SYNJ2BP, RPS24, TUBG2, ADIPOR2, LYST, KREMEN1, SLAIN2, PLP1, PNISR,
DAD1, ATP5MC1, STT3A, LOC100154071, FRY, PRRC2A, ITGA2, ARHGEF9, SCAMP2, APLP2, ZBTB17, CACHD1, PNRC1, SORT1, DDX17, EXOC1, CNOT1, BHLHE40, PLPP3, RAB14, COX7A1, ZZEF1, CYB5B, CCN1, QDPR,
KERA, ZDHHC20, JAM3, PABPN1, CNIH4, RNF38, MED13, BTBD3, RPS18, FOXN3, YWHAH, CLDND1, FTL, POLR2F, EIF2A, COL6A2, TYRP1, SERPINB5, PLS3, SRSF2, NT5DC2, HUWE1, ALCAM, EXOC4, SLCO3A1,
FRS2, PSMB1, SLC2A3, BGN, ENPP1, USP24, NELFCD, HNRNPF, CREB3L2, ATF6, ANKRD9, TBL1XR1, LRBA, KIF5B, MAPK1, VCL, S100A11, LCLAT1, PBX2, FAM20B, PIAS1, TKT, LGALS9, KIT, MAGED1,
TENT5C, GPAT4, FUBP1, SLC3A2, MATN4, KANK4, PEA15, S100A9, TM9SF4, S100A8, ROR1, BTBD7, GGN, SRI, EIF3H, RPL34, NUCKS1, FOXO1, CXADR, SLC16A10, RELN, MAPK1IP1L, IGF1R, BAZ2B, SESN3,
SUZ12, MAPRE1, HSP90AA1, SLC7A8, FABP5, LAMC1, SPON1, PDHA1, PPIF, FNDC3B, PCBP1, PPP2R1A, MTMR3, CCND2, THBS1, COPZ2, NEDD4L, CAPZB, STAT1, TFG, BNIP3L, LMBRD2, BCAS3, ssc-miR-202-5p, TMX4,
GET4, SLC4A4, SENP1, FYN, FXYD6, INO80D, FMOD, SYNGR1, UBAP2, FDFT1, VPS29, TPM1, LOC100515166, UBN2, CD47, PHIP, COX4I1, PRELP, BSG, KLF3, AHNAK, SETBP1, NCOA3, DYNLT1, ECPAS,
APEX1, PTP4A1, ELOVL5, PRRX2, RPS6, ZBTB7C, MORF4L1, PDK3, TFPI2, PCBP2, NIPAL1, EPRS1, TRRAP, ATAT1, SLC29A1, NUFIP2, FLRT3, SFRP2, F1RNZ2_PIG, CCNY, TSPYL1, JAZF1, ATP9A, PTDSS1, IPO5,
B4GALT1, HSPA5, TNFRSF1B, RARRES2, PPIL2, CETN2, ENO1, BRAF, SRF, PIK3C2A, PTBP3, RYK, HOPX, IST1, CACUL1, ANXA11, PDIA3

Genes annotated directly: confidence 3, Array (71):
A2M, ABLIM1, ACTA2, ACTB, ADD3, ANXA2, APP, ATP6, BAG6, CFL1, CLDN4, COL6A1, COL6A3, COX1, COX2, COX3, CRIM1, CRTAC1, CRYBA4, CRYBB1, CRYBB3, CRYGS, CYTB, DCT, DDX39B,
DSG1, EEF1A1, EIF4H, ENPP2, FBN1, FGFR2, GAPDH, GJA1, GNAS, GPI, HSPA8, IGF2, ITM2B, JAK1, KLF5, KRT12, KRT5, LAMP2, LGALSL, MAL2, MUC13, ND1, ND2, ND4, ND5,
NFAT5, NUDT3, PERP, PKM, RPS12, RPS3, RPS4X, S100A12, SDHB, SPARC, ssc-miR-10a-5p, ssc-miR-499-5p, TMBIM6, TMEM59, TMSB10, TMSB4X, TRIP12, TSC22D3, TUBA4A, VIM, YWHAB
